GO term: cytokine binding
Species: Drosophila melanogaster
Database: Gene Ontology annotations
Description: Binding to a cytokine, any of a group of proteins that function to control the survival, growth and differentiation of tissues and cells, and which have autocrine and paracrine activity.
Identifier: GO:0019955
Parent terms: is a protein binding
Child terms with annotated genes: BMP binding (12); high mobility group box 1 binding (1)
Aspect: molecular function
Evidence codes: IPI physical interaction

Genes annotated directly (1):
- Tl (Toll): enables, IPI with spz PMID:12872120; IPI with spz PMID:17324925; IPI with spz PMID:24733933

Further genes annotated to more specific terms (13):
- CG31869 (uncharacterized protein)
- cmpy (crimpy)
- cv (crossveinless)
- cv-2 (crossveinless 2)
- cv-d (crossveinless d)
- dl (dorsal)
- nord (nord)
- put (punt)
- sax (saxophone)
- sog (short gastrulation)
- tkv (thickveins)
- tsg (twisted gastrulation)
- wit (wishful thinking)
